microRNA set: SP4
Species: Homo sapiens
Database: miEAA, miRTarBase mature

microRNAs (42):
- hsa-miR-106a-5p
- hsa-miR-106b-5p
- hsa-miR-17-5p
- hsa-miR-192-5p
- hsa-miR-20a-5p
- hsa-miR-20b-5p
- hsa-miR-216a-5p
- hsa-miR-216b-5p
- hsa-miR-26b-5p
- hsa-miR-27a-3p
- hsa-miR-3074-5p
- hsa-miR-30a-5p
- hsa-miR-30b-5p
- hsa-miR-30c-5p
- hsa-miR-30d-5p
- hsa-miR-30e-5p
- hsa-miR-3124-3p
- hsa-miR-3176
- hsa-miR-3177-5p
- hsa-miR-330-3p
- hsa-miR-335-5p
- hsa-miR-3609
- hsa-miR-3667-5p
- hsa-miR-371a-5p
- hsa-miR-371b-5p
- hsa-miR-372-5p
- hsa-miR-373-5p
- hsa-miR-376c-3p
- hsa-miR-3922-3p
- hsa-miR-4280
- hsa-miR-4282
- hsa-miR-4668-5p
- hsa-miR-4796-3p
- hsa-miR-486-5p
- hsa-miR-493-5p
- hsa-miR-519d-3p
- hsa-miR-526b-3p
- hsa-miR-548ah-5p
- hsa-miR-548c-3p
- hsa-miR-616-5p
- hsa-miR-7152-5p
- hsa-miR-93-5p
